NONMMUG014671
Mus musculus, miEAA, NPInter mature

microRNAs (2):
mmu-miR-488-3p mmu-miR-590-5p
